Organism: Homo sapiens
Source: Orphanet rare diseases and associated genes

Associated genes (1):
- FOXE1 (forkhead box E1): disease-causing germline mutation(s) (loss of function), PMID:9697705 PMID:12165566 PMID:25905381

Disease: Bamforth-Lazarus syndrome
A very rare syndrome of congenital hypothyroidism characterized by thyroid dysgenesis (in most cases athyreosis), cleft palate and spiky hair, with or without choanal atresia, and bifid epiglottis. Facial dysmorphism and porencephaly have been reported in isolated cases.
Identifier: ORPHA:1226
Parent terms: is a Orofacial clefting syndrome; is a Syndromic hypothyroidism
